Organism: Homo sapiens
Source: MSigDB 2026.2.Hs, GO cellular component

Members (7):
BRCC3 BABAM2 BARD1 BABAM1 ABRAXAS1 BRCA1 UIMC1

Gene set: GOCC_BRCA1_A_COMPLEX
BRCA1-A complex
Exact source: GO:0070531
